ZEB1 (Homo sapiens): relations recorded in MSigDB transcription factor motif sets

ZEB1 controls expression of ABLIM3; ABTB3; ACAN; ACKR1; ACKR3; ACSL4; ACSL5; ACTA1; ACTN3; ACVR2A; ADAM11; ADAM12; ADAMTS15; ADAMTS19; ADAMTS4; ADAMTSL1; ADGRA2; ADGRG3; ADGRG6; ADRB2; AFF3; AGBL5; AGER; AGPS; AGR2.
ZEB1 controls expression of AHCTF1; AHI1; AHR; AICDA; AJUBA; AKT2; AKTIP; ALDH1A1; ALDH1A2; ALDH3B1; ALDH4A1; ALG10; ALS2; ALX3; AMPD1; ANAPC16; ANKHD1; ANKHD1-EIF4EBP3; ANKMY2; ANKRD1; ANKRD13B; ANKRD22; ANKRD36B; ANP32A; ANTKMT.
ZEB1 controls expression of AOC2; AP1S2; APEH; APLN; APP; ARAP1; ARAP2; ARF6; ARFIP2; ARHGAP26; ARHGAP32; ARHGAP44; ARHGEF38; ARHGEF39; ARID4A; ARL4C; ARMC8; ARMCX2; ARPP19; ARRDC3; ART3; ARTN; ASB9; ASCL1; ASIC4.
ZEB1 controls expression of ASPN; ASTN1; ATF2; ATF6; ATOH8; ATP13A4; ATP1A3; ATP1B4; ATP6V0A4; ATP8B3; ATRAID; ATXN1; ATXN7L1; AVPI1; AVPR2; AXDND1; AXIN2; BBX; BCL11A; BCL11B; BCL2L1; BCL6; BCL7A; BCL9L; BDNF.
ZEB1 controls expression of BEST3; BEST4; BHLHE41; BIN3-IT1; BMAL1; BMF; BMI1; BMP4; BMP6; BMP7; BRD2; BRINP3; BRMS1L; BRPF1; BRSK1; BSCL2; BTG4; BTK; BUB3; BUD31; BZW2; C12orf42; C1QA; C1orf116; C6orf136.
ZEB1 controls expression of C6orf47; C6orf62; C8orf82; CABCOCO1; CABP2; CABP4; CABP7; CACNA1D; CACNA1G; CACNA2D3; CACNB1; CACNB2; CACNB3; CADM2; CALM2; CAMK2A; CAMKK1; CAMTA2; CAPN1; CAPN6; CAPZA1; CASK; CAST; CAVIN2; CBLN1.
ZEB1 controls expression of CBX8; CBY1; CCDC102A; CCDC106; CCDC112; CCDC120; CCDC14; CCDC140; CCDC7; CCDC78; CCDC91; CCER1; CCIN; CCKAR; CCL20; CCN2; CCN5; CCR3; CD2AP; CD37; CD40; CD72; CD74; CDC37L1; CDH13.
ZEB1 controls expression of CDH16; CDH24; CDH3; CDH6; CDK14; CDK2AP1; CDK2AP2; CDK6; CDKL5; CDKN1B; CDKN2C; CDR1; CEL; CELF1; CELF4; CEMIP; CEP120; CER1; CERCAM; CFAP161; CFAP70; CHAC1; CHCHD7; CHD6; CHL1.
ZEB1 controls expression of CHN2; CHPF; CHRM1; CHRNB1; CHST1; CHST11; CHST9; CHSY1; CIC; CIITA; CIPC; CIZ1; CKMT1A; CKMT1B; CLCN3; CLCN5; CLDN17; CLDN5; CLDN7; CLEC7A; CLHC1; CLIC1; CLMP; CLSTN3; CMKLR1.
ZEB1 controls expression of CMTM4; CNOT7; CNOT9; CNTN6; CNTNAP4; COL11A2; COL2A1; COL8A1; COLCA1; CORO1A; COX6A2; CPNE1; CRAT; CRB3; CREB5; CREBZF; CRELD1; CRLF1; CRMP1; CRTAM; CRTC1; CRYAB; CSAD; CSF2; CSF3.
ZEB1 controls expression of CSMD3; CSRNP3; CSRP3; CTCF; CTF1; CTHRC1; CTNNBIP1; CTNND1; CTPS2; CUEDC1; CUTA; CWF19L2; CXCR4; CXXC5; CYB5R3; CYLD; CYP26B1; CYP3A4; CYP3A7; CYSTM1; CYTIP; DACH2; DARS2; DBI; DBNDD2.
ZEB1 controls expression of DCDC1; DCHS2; DCLK1; DCLK2; DCTN1; DCX; DDAH1; DDAH2; DDR1; DDX17; DDX4; DEF6; DENND2B; DENND4A; DGKA; DGKG; DGKZ; DHH; DHRS3; DIAPH1; DICER1; DIO2; DIPK2A; DISP2; DLG2.
ZEB1 controls expression of DLL4; DMD; DMPK; DMXL1; DNAH17; DNAJB5; DNAJC13; DNAJC22; DNAJC5B; DNASE2B; DNMT3A; DNMT3B; DOC2A; DOCK4; DOCK9; DOK7; DOLPP1; DPYSL3; DRP2; DSCAM; DSCAML1; DSG2; DSG3; DST; DSTN.
ZEB1 controls expression of DTNA; DTNB; DUSP13B; DUSP6; DUSP7; E2F1; E2F8; EBF1; EBF2; EDC4; EDEM3; EDN1; EED; EFEMP1; EFNA1; EFNB2; EGF; EGFLAM; EGLN3; EGR2; EGR3; EGR4; EHD1; EHF; EIF4G1.
ZEB1 controls expression of EIF5; ELAVL4; ELL; ELL3; ELMO1; ELOC; ELOVL6; EML3; EMX2; ENDOU; ENHO; ENOX1; ENPP6; EPB41; EPB41L1; EPB42; EPCAM; EPHA7; EPHB2; EPN2; EPS8L1; ERBB3; ERBB4; ERBIN; ERG.
ZEB1 controls expression of ERG28; ERLIN1; ERP29; ERRFI1; ESCO1; ESR2; ESRP2; ESRRG; ETV3; ETV4; ETV5; EVC2; EVX1; EXOC3L2; EXTL3; EYA1; EYA2; FA2H; FADS3; FAF1; FAM106A; FAM117B; FAM131A; FAM180A; FAM193A.
ZEB1 controls expression of FAM193B; FAM72A; FAM78A; FAM81A; FAM83H; FAP; FBLN5; FBRS; FBXO24; FBXW11; FCHSD2; FCMR; FDPS; FERD3L; FERRY3; FES; FEZF2; FGF11; FGF13; FGF17; FGF20; FGF5; FGF8; FGF9; FGR.
ZEB1 controls expression of FHIT; FKBP3; FKRP; FLNB; FLOT1; FLRT1; FN1; FNBP1L; FOS; FOXA1; FOXA2; FOXB1; FOXD3; FOXG1; FOXL2; FOXN3; FOXP1; FOXP2; FOXP3; FRMD5; FRY; FSHB; FST; FUT8; FXYD2.
ZEB1 controls expression of FXYD3; FZD1; G3BP2; GABARAP; GABRA1; GABRA3; GABRA6; GABRQ; GAD1; GADD45A; GAP43; GART; GATA1; GATA2; GATA6; GCG; GDNF; GDPD2; GEMIN4; GGA2; GGN; GGNBP2; GHDC; GJA1; GJB1.
ZEB1 controls expression of GLI1; GMPR2; GNA12; GNA14; GNAT1; GNB4; GNG3; GNG8; GNL3LP1; GNRH1; GOLM2; GPC3; GPC4; GPD1; GPM6A; GPR119; GPR152; GPR158; GPR173; GPR174; GPR21; GPR22; GPR85; GPR87; GPRC5C.
ZEB1 controls expression of GPRIN1; GPX1; GREB1; GRHL2; GRHL3; GRID2; GRIK3; GRIK4; GRK6; GRM2; GSDMA; GSE1; GSKIP; GUCY1B1; H1-2; H1-3; H1-9P; H2AC7; H2AZ2; H2BC10; H2BC3; H2BC7; H3C3; H3C4; H3C8.
ZEB1 controls expression of HAS2; HCLS1; HCN4; HCRTR1; HDAC3; HDAC4; HDAC9; HDDC3; HEBP1; HEPH; HERC4; HES7; HEXIM1; HEXIM2; HFM1; HGF; HIC1; HIF1A; HIP1R; HIVEP1; HIVEP2; HIVEP3; HMCN1; HMGA2; HMGB1.
ZEB1 controls expression of HMGCS1; HMGN2; HMGN5; HNF1A; HNF1B; HNF4A; HNRNPH1; HNRNPUL1; HOATZ; HOXA11; HOXA13; HOXA2; HOXA3; HOXA6; HOXB4; HOXB6; HOXC10; HOXC4; HOXC6; HOXD3; HOXD4; HOXD8; HPCAL1; HPCAL4; HPSE2.
ZEB1 controls expression of HR; HRH3; HS6ST3; HSP90B1; HSPB2; HTR1F; HTR2C; HYCC1; HYPK; ICA1L; ICMT; ID4; IER3; IFNK; IFT52; IGF1; IGF1R; IGF2; IGF2-AS; IGF2BP1; IGFBP5; IGFBP6; IGSF10; IGSF9B; IKZF2.
ZEB1 controls expression of IL10; IL12B; IL13RA1; IL17C; IL17F; IL1R2; IL1RAPL1; IL1RN; IL2; IL22; IL23A; IL27; IL4; IL7; IL7R; INCA1; ING2; ING3; INPP5F; INPP5K; IP6K2; IQGAP2; IRF2BPL; IRF6; IRS1.
ZEB1 controls expression of IRX4; IRX5; ITGA3; ITGB3BP; ITGB4; ITGB6; ITGB8; ITGBL1; ITIH2; ITIH6; ITPKB; ITPR3; JADE1; JADE2; JAG1; JAKMIP1; JAKMIP2; JARID2; JMJD1C; JPT1; JUNB; JUP; KBTBD8; KCNA1; KCNAB1.
ZEB1 controls expression of KCND1; KCND3; KCNE5; KCNG3; KCNH3; KCNH5; KCNH7; KCNIP4; KCNJ11; KCNJ14; KCNJ15; KCNJ2; KCNK1; KCNK16; KCNK5; KCNS3; KCNT2; KCTD5; KCTD6; KDM3A; KDM3B; KDM6A; KHDRBS2; KIF12; KIF13A.
ZEB1 controls expression of KIF1C; KIR3DX1; KLF10; KLF12; KLF14; KLF5; KLF7; KLHL1; KLHL23; KREMEN2; KRT2; KRT8; KRT83; KTN1; L3MBTL2; LAG3; LAMA3; LAMB3; LAMC2; LAMP5; LAMTOR1; LAMTOR3; LARP1B; LAS1L; LBX1.
ZEB1 controls expression of LCE5A; LCP1; LDB2; LDOC1; LEAP2; LGI2; LGSN; LHX5; LHX6; LIMA1; LIMK2; LIN28A; LINC00905; LINC01101; LINC01138; LIX1L; LLGL2; LMNTD2; LMO2; LMO3; LMO4; LMOD1; LMTK2; LMX1A; LOXL4.
ZEB1 controls expression of LPAR1; LPCAT3; LRATD2; LRCH4; LRFN4; LRFN5; LRIT3; LRMDA; LRP10; LRP2BP; LRP5; LRRC8A; LRRC8D; LRRFIP2; LRRN1; LRRN3; LRRTM3; LSP1; LSR; LST1; LTA; LTBP1; LUC7L3; LY6G6C; LYG2.
ZEB1 controls expression of LYL1; LYNX1; LYPD3; LYPLA2; LZIC; LZTS2; M6PR; MAB21L1; MACROH2A1; MAEA; MAFB; MAGOHB; MAMDC2; MAML3; MANF; MAP1A; MAP2K6; MAP2K7; MAP3K5; MAP4K4; MAP7; MAPK10; MAPK14; MAPK3; MARCKSL1.
ZEB1 controls expression of MBD6; MBNL1; MCAM; MDFI; ME1; MED26; MED27; MEGF8; MEIS2; MGAT2; MGLL; MIA; MIA2; MICAL2; MID1IP1; MIDEAS; MINK1; MIR503HG; MLLT10; MLLT3; MLLT6; MMP14; MMP16; MMRN1; MOV10.
ZEB1 controls expression of MPV17; MRPL14; MRPL51; MRPS34; MRTFA; MSH5; MSI1; MSS51; MSTN; MSX1; MTMR10; MTMR11; MTMR4; MTRFR; MTUS1; MUSK; MXI1; MYB; MYH10; MYH14; MYH7; MYL3; MYO18A; MYO1E; MYOF.
ZEB1 controls expression of MYOZ3; MYRF; NAALADL2; NACA2; NACA4P; NACC1; NAT8L; NAV3; NBEA; NCAM1; NCOR1; NDP; NDRG3; NDRG4; NDST4; NDUFS2; NECTIN4; NEDD4L; NEDD8; NEDD9; NEK10; NELL2; NEUROD1; NEUROG1; NF1.
ZEB1 controls expression of NFATC4; NFE2; NFIA; NFIB; NFIX; NFKB1; NGF; NGFR; NIPBL; NKAIN4; NKX2-1; NKX2-8; NKX6-1; NMBR; NMNAT1; NMNAT2; NOL4; NOL4L; NOSIP; NOTCH1; NOVA1; NPAS2; NPAS3; NPEPPS; NPHP4.
ZEB1 controls expression of NPR3; NR1D1; NR6A1; NRF1; NRG1; NRGN; NRK; NRP1; NRP2; NRXN2; NRXN3; NSMCE2; NSMF; NSUN5P1; NSUN5P2; NT5DC3; NTF3; NTF4; NTNG2; NTPCR; NTRK3; NUMA1; NUMBL; NUP54; NUP98.
ZEB1 controls expression of NXF3; NXPH4; NYAP1; OCLN; OFCC1; OLFML2A; OLFML3; OMG; OPHN1; ORAI3; ORMDL2; OSBPL11; OSBPL6; OSR1; OTOP3; OTP; OTUD7B; OTX1; OTX2; OVOL1; OVOL2; OXR1; OXSM; PABPC5; PABPN1.
ZEB1 controls expression of PACRG; PACS1; PAFAH1B3; PAK6; PAN3; PAQR5; PAQR9; PARD6A; PATL1; PAX3; PAX7; PBX1; PC; PCBP4; PCDH1; PCDH10; PCDH7; PCDHGA5; PCF11; PCGF1; PCGF5; PCP4; PCYOX1L; PCYT2; PDCD4.
ZEB1 controls expression of PDE11A; PDE1C; PDE3B; PDE4B; PDE4D; PDE7A; PDGFA; PDGFB; PDGFC; PDGFRA; PDHA2; PDLIM4; PDZRN4; PGAP6; PGGHG; PGM2L1; PGRMC1; PHACTR3; PHC1; PHETA1; PHEX; PHF1; PHF12; PHOSPHO2; PIAS1.
ZEB1 controls expression of PIK3CG; PIK3R1; PIK3R3; PILRB; PIM2; PISD; PITX2; PKHD1; PKP4; PLA2G2F; PLA2G4B; PLA2G4D; PLAG1; PLAGL1; PLAGL2; PLCB1; PLCB2; PLEC; PLEKHG6; PLEKHH3; PLXNB3; PMS2P5; PNCK; PNKP; PNMA5.
ZEB1 controls expression of PNOC; PNPO; POFUT1; POLR1D; POMZP3; PORCN; POU2AF1; POU3F4; POU4F1; POU4F2; PPARGC1A; PPARGC1B; PPIA; PPM1B; PPM1J; PPP1R14C; PPP1R16B; PPP1R1B; PPP1R9B; PPP2R2A; PPP2R2B; PPP3CB; PPP4R1; PPP4R3A; PPTC7.
ZEB1 controls expression of PPY2P; PRDM1; PRDM12; PRDM13; PREX2; PRKACA; PRKACB; PRKAG1; PRKCZ; PRKN; PRLHR; PRMT3; PRMT8; PROX1; PRPF38B; PRPH; PRRG2; PRSS41; PSD; PSD3; PSMA1; PSORS1C2; PTCH1; PTCHD1; PTF1A.
ZEB1 controls expression of PTGES3; PTGFRN; PTGR3; PTHLH; PTK2B; PTK7; PTMS; PTN; PTP4A1; PTPA; PTPN2; PTPRF; PTPRR; PURA; PURB; PURG; PVALB; PWWP3B; PXN; PXYLP1; PYM1; PYY2; R3HCC1L; RAB1A; RAB2A.
ZEB1 controls expression of RAB2B; RAB35; RAB43; RAB5B; RAB8B; RABEPK; RABGAP1L; RABL6; RACK1; RAD51AP1; RAPGEFL1; RARA; RASGRF1; RASGRF2; RASSF7; RB1CC1; RBFOX2; RBM15B; RBM39; RBM47; RBMX2; REEP1; RELL2; REM2; REPIN1.
ZEB1 controls expression of REPS2; REV3L; RFX5; RGMA; RHBDF2; RHBDL3; RIMKLA; RIMS1; RIPK4; RLIM; RNASE11; RNASE4; RNF182; RNF19B; RNF38; RNF43; RO60; ROCK1; ROGDI; ROM1; RORA; RPL24; RPL36AL; RPRD2; RPS27A.
ZEB1 controls expression of RPS6KA3; RPS6KB1; RPS6KL1; RRAD; RRAGC; RRM1; RTN1; RUBCNL; RUFY4; RUNX1T1; RUSC1-AS1; RYR2; S100A1; S100A10; S100A14; S100A16; S100A2; S100A9; S1PR1; SAMD12; SAMD7; SAP130; SARNP; SCAMP3; SCAND1.
ZEB1 controls expression of SCN3B; SCN5A; SCNN1G; SCUBE2; SDK2; SECISBP2; SEL1L3; SELENOO; SEMA3A; SEMA3F; SEMA4G; SEMA5A; SEMA7A; SENP1; SEPTIN4; SERF2; SERTAD4; SEZ6; SF1; SFRP1; SFRP2; SGK3; SH2B3; SH2D1A; SH2D3C.
ZEB1 controls expression of SH3BP1; SH3D21; SH3GL2; SH3KBP1; SH3RF1; SHC3; SHH; SHISA6; SIAE; SIK2; SIPA1; SIRPA; SIX4; SKAP1; SKIDA1; SLA2; SLAIN1; SLC12A6; SLC16A6; SLC16A8; SLC17A3; SLC18A1; SLC23A3; SLC24A3; SLC25A23.
ZEB1 controls expression of SLC25A28; SLC26A1; SLC26A10P; SLC26A7; SLC26A9; SLC30A3; SLC34A3; SLC37A4; SLC38A1; SLC39A5; SLC3A2; SLC44A1; SLC44A3; SLC48A1; SLC4A10; SLC4A11; SLC5A1; SLC5A6; SLC6A11; SLC6A7; SLC6A9; SLC7A11; SLC8A3; SLC9A7; SLCO2A1.
ZEB1 controls expression of SLITRK4; SLN; SMAP1; SMARCA1; SMARCA2; SMG1; SMO; SMTN; SMURF2; SNAP25; SND1-IT1; SNW1; SNX13; SOBP; SOCS2; SON; SOST; SOSTDC1; SOX10; SOX11; SOX12; SOX3; SOX4; SOX5; SP6.
ZEB1 controls expression of SP7; SP8; SPA17; SPART; SPDEF; SPEG; SPHKAP; SPMIP9; SPPL3; SPRY2; SPTBN1; SRCIN1; SRGAP1; SRPK2; SRSF2; SRSF7; SSBP3; SSBP4; SSH3; SSX2IP; ST6GALNAC3; ST7L; STAG1; STAG2; STAG3L4.
ZEB1 controls expression of STARD13; STAT6; STC1; STIM2; STK35; STOML2; STRADB; STRC; STRIP1; STRN4; STX1A; STX5; SULT1E1; SWAP70; SYT14P1; SYT16; SYT2; SYT3; SYT5; SYVN1; TAB2; TACC1; TACC2; TACR1; TAFA1.
ZEB1 controls expression of TAGLN2; TBC1D14; TBC1D5; TBCC; TBRG1; TBX19; TBX6; TCEAL3; TCF12; TCF4; TDRD3; TEAD3; TEC; TECTA; TEF; TET1; TEX2; TEX47; TFAP2A; TFAP2D; TFCP2L1; TGFB2; TGFB3; TGFBI; TGIF1.
ZEB1 controls expression of TGIF2; THRA; TIMM10B; TJP1; TJP2; TLK2; TLNRD1; TLX1; TLX2; TMC5; TMED1; TMEM125; TMEM139; TMEM150A; TMEM151A; TMEM161B; TMEM184B; TMEM191A; TMEM256; TMEM33; TMEM38A; TMEM62; TMTC4; TNFRSF13C; TNFRSF17.
ZEB1 controls expression of TNFRSF19; TNKS2; TNNI1; TNNT3; TOMM20; TOX2; TP63; TRA2A; TRAF3IP2; TRAF3IP3; TRAK2; TRERF1; TRIAP1; TRIB1; TRIM14; TRIM52; TRPM7; TRPS1; TRPV6; TSGA10; TSPAN2; TSPAN33; TSPAN6; TSPAN8; TSPEAR.
ZEB1 controls expression of TSSK2; TTC39B; TTLL6; TUBA1C; TUBA4A; TUBA4B; TUG1; TXNDC12; TXNIP; TYRO3; UBA1; UBAP2L; UBE2D1; UBE2D3; UBE2E1; UBE2Z; UBE4B; UBXN10; UCHL1; UCHL5; UCKL1; ULK1; UMOD; UNC45A; UNC50.
ZEB1 controls expression of UQCR10; USO1; USP1; USP15; USP2; USP25; USP37; USP46; USP48; USP51; VAMP4; VAMP8; VAT1; VAX1; VGF; VGLL4; VKORC1L1; VPS26A; VPS37A; VSNL1; VSX2; VTCN1; VWA7; VWF; WBP2.
ZEB1 controls expression of WBP2NL; WDR5; WDR6; WFIKKN2; WNK3; WNT10B; WNT2; WNT2B; WNT3A; WNT4; WNT6; WNT9A; WRN; WT1; WT1-AS; WWC1; WWC2-AS2; WWP2; XIAP; XPO1; XYLT2; YARS1; YIPF6; ZBTB18; ZBTB37.
ZEB1 controls expression of ZBTB5; ZC3H10; ZC3H11A; ZC3H18-AS1; ZDHHC5; ZDHHC8; ZEB2; ZER1; ZFHX3; ZFHX4; ZHX2; ZIC1; ZIC4; ZNF277; ZNF296; ZNF362; ZNF395; ZNF436; ZNF462; ZNF467; ZNF503; ZNF521; ZNF593; ZNF710; ZNF746.
ZEB1 controls expression of ZNRF1; ZSWIM8.
ZEB1 has its expression controlled by AHR; CEBPA; E2F1; GATA1; MAZ; MYOD1; PAX4; POU2F1; REL; RELA; SRF; TCF3; TFAP4.